Organism: Caenorhabditis elegans
Source: WormBase anatomy annotations

Genes expressed here (3):
- egl-18 (Putative transcription factor egl-18): WBPaper00004833
- elt-6 (Transcription factor elt-6): WBPaper00004833
- hlh-1 (Myoblast determination protein 1 homolog): WBPaper00001358 | enriched, WBPaper00061340

Genes expressed here: enriched, WBPaper00061340 (299):
unc-98 mig-18 F13H10.5 dhs-29 F13D12.5 Y37D8A.2 T02D1.8 T05A7.13 endu-1 M03B6.5 myo-3 kvs-5 Y69E1A.5 clhm-1 F37H8.5 E04F6.9 T22C1.6 lin-39 test-1 emb-9 zmp-1 C51E3.9 ttn-1 lev-9 Y73B3A.1
ceh-13 clik-1 B0379.1 F47B10.8 ZC247.2 C27B7.7 pccb-1 pqn-48 twk-18 aqp-2 srp-1 ost-1 R151.1 ldh-1 ketn-1 Y45F10B.13 unc-15 Y73F8A.26 F08F3.10 tag-278 cah-5 ttr-35 sup-12 osg-1 F20D6.10
unc-87 T21B6.3 M03D4.4 T05A7.11 fbxb-59 K08E7.8 cey-1 dlc-1 pcyt-2.2 hsp-12.2 unc-95 D2063.1 dys-1 F21C10.7 tni-1 picc-1 unc-27 gei-15 Y82E9BR.6 F41B4.1 tmd-2 R06A10.4 rpl-7A fbxc-24 C48E7.6
T03G6.3 lev-11 EGAP4.1 F54D11.3 D2045.9 acs-17 rplp-1 F10A3.11 K11D9.3 F53G2.1 Y9C2UA.1 mxt-1 stn-2 B0310.1 T05C12.15 clec-233 W03G11.3 D2092.4 best-23 upb-1 pqn-24 tag-18 K02B7.3 F53A3.1 fbxb-48
pqn-42 pat-9 tns-1 T05A7.1 atf-4 gst-22 DH11.2 nas-28 nhl-1 fkb-4 spi-4 lbp-2 clh-1 pat-3 strl-1 Y60A3A.21 ins-6 calu-1 F09B9.4 C49A1.10 sup-9 T09B4.8 C16B8.4 sgcb-1 K08C7.7
acr-15 gpd-2 twk-31 R05D7.1 lec-5 lpr-2 ceeh-2 act-4 F46C5.6 E04F6.10 ZK822.1 unc-68 C46G7.2 D1086.12 ncs-4 mlc-1 F48F5.6 C02D5.2 pfn-3 mdh-1 pat-10 W05F2.4 twk-8 F21H7.3 mup-2
cest-16 R03E9.2 unc-96 F42H10.3 dim-1 W08A12.2 cri-2 gpd-3 anmt-3 ces-2 Y56A3A.7 zoo-1 C08F1.11 sgn-1 nas-39 C07E3.9 bgal-1 deb-1 csq-1 pat-2 let-268 hpo-28 Y47H10A.4 unc-45 math-4
M04G7.2 unc-62 C32E12.4 T13H5.1 F19C7.8 sgca-1 spp-15 ttr-36 Y55B1BR.6 W04H10.5 gana-1 pck-1 mtcl-1 unc-54 unc-89 T12D8.9 gstk-2 let-2 cwn-2 K07E8.6 nssp-85 tmc-2 cpna-2 rsu-1 gldi-9
gsnl-1 spp-10 C05D9.3 K02D3.1 icl-1 F19C7.3 ttr-16 fbxc-27 nid-1 exc-15 C27B7.9 hsp-12.1 fkb-5 gly-4 T13C2.3 E01G4.3 epi-1 syg-1 T05G5.1 dhp-2 asd-2 unc-97 nrf-5 agxt-1 F31E3.2
C29F5.1 F15B10.3 cpn-3 F43B10.1 lect-2 F13G3.10 mlp-1 pxn-2 spv-1 unc-82 F44E5.3 F44B9.2 CD4.1 cor-1 alh-12 C05D11.5 cpl-1 F13G3.12 tag-196 alh-8 mlc-3 set-18 mlc-2 K09A9.6 rrc-1
lec-2 syg-2 T10G3.1 C33D9.8 F07H5.13 txt-14 C12D8.21 gta-1 tnt-3 ric-7 set-30 D2007.1 ikb-1 F40F8.5 tln-1 mig-17 pvf-1 zig-7 mai-1 pck-2 pcp-5 act-3 F21D9.4 tsp-15 Y71H2B.4
K08C7.6 unc-120 F53F10.1 zig-10 Y57G11C.40 Y71F9AR.2 ZK1058.9 T22H2.4 sri-11 heh-1 R04B5.6 ptr-12 cpna-1 igcm-2 ZC374.2 unc-44 W06A7.2 mtcu-2 exc-5 C48B6.9 glb-8 phy-2 sfxn-5 F36F2.1

Structure: MSapaaap
Embryonic cell of pedigree MSapaaap.
Identifier: WBbt:0006306
Parent terms: is a body wall muscle cell from MS lineage; is a embryonic cell; is a DLL muscle
